Organism: Macaca mulatta
Source: Gene Ontology annotations
Aspect: molecular function
Evidence codes: IEA electronic annotation

Genes annotated directly (1):
- VRK1 (VRK serine/threonine kinase 1): enables, IEA

Further genes annotated to more specific terms (4):
ATM ATR BAZ1B PRKDC

GO term: histone H2AX kinase activity
Catalysis of the transfer of a phosphate group to a histone variant H2AX.
Identifier: GO:0141003
Parent terms: is a histone kinase activity
Child terms with annotated genes: histone H2AXS139 kinase activity (3); histone H2AXY142 kinase activity (1)
